steroid dehydrogenase activity
Sus scrofa, Gene Ontology annotations

Catalysis of an oxidation-reduction (redox) reaction in which one substrate is a sterol derivative.

Identifier: GO:0016229
Parent terms: is a oxidoreductase activity
Child terms with annotated genes: steroid dehydrogenase activity, acting on the CH-OH group of donors, NAD or NADP as acceptor (25); steroid dehydrogenase activity, acting on the CH-CH group of donors (3)
Aspect: molecular function
Evidence codes: IBA biological aspect of ancestor; IEA electronic annotation

Genes annotated directly (2):
- AKR1D1 (aldo-keto reductase family 1 member D1): enables, IBA
- HSD17B11 (hydroxysteroid 17-beta dehydrogenase 11): enables, IBA; IEA

Further genes annotated to more specific terms (26):
DHRS4, HSD17B6, HSD17B2, HSD17B7, AKR1C2, HSD17B13, HSD17B4, RDH5, DHRS11, HSD11B1L, HSD3B1, LOC100525350, HSD17B8, HSD17B1, DHRS9, SRD5A1, HSD17B12, RDH8, HSD17B3, SRD5A2, NSDHL, HSD17B10, AKR1C3, AKR1C1, HSD11B1,
LOC110261008
